Cell type: Supratentorial-radial-glia-like cell, Brain, Pediatric ependymoma
Species: Homo sapiens
Database: CellMarker 2.0
Papers: Single-Cell RNA-Seq Reveals Cellular Hierarchies and Impaired Developmental Trajectories in Pediatric Ependymoma. Cancer cell 2020 (PMID 32663469)
Tissue: Brain
Condition: Pediatric ependymoma

Marker genes (1):
- IGF2 (insulin like growth factor 2): experiment (PMID 32663469)
